Disease: autosomal recessive nonsyndromic deafness 39
Species: Xenopus laevis
Database: Alliance of Genome Resources disease annotations
Description: An autosomal recessive nonsyndromic deafness that is characterized by prelingual onset with severe to profound, downsloping hearing loss and has material basis in mutation in the HGF gene on chromosome 7q21.
Identifier: DOID:0110497
Synonyms: autosomal recessive deafness 39; AUTOSOMAL RECESSIVE NONSYNDROMIC HEARING LOSS 39; DFNB39
Parent terms: is a autosomal recessive nonsyndromic deafness
Evidence codes: IEA electronic annotation

Associated genes (2):
- hgf.L (hepatocyte growth factor L homeolog): implicated via orthology, IEA based on HGF (Hsa)
- hgf.S (hepatocyte growth factor S homeolog): implicated via orthology, IEA based on HGF (Hsa)
